Organism: Caenorhabditis elegans
Source: WormEnrichr library PPI Hubs BioGRID 2018
Set type: interaction partners of the named gene

Genes (18):
hif-1, gpd-3, gldi-4, gmeb-3, eps-8, lin-10, sumv-1, ndub-10, chtb-1, unc-87, mep-1, daf-2, perm-4, lin-7, coq-5, C05C8.1, rnp-8, tyr-1

Set: lin-2
